uracil transmembrane transporter activity
Schizosaccharomyces pombe, Gene Ontology annotations

Enables the transfer of uracil, 2,4-dioxopyrimidine, from one side of a membrane to the other.

Identifier: GO:0015210
Parent terms: is a pyrimidine nucleobase transmembrane transporter activity
Child terms with annotated genes: uracil:monoatomic cation symporter activity (2)
Aspect: molecular function
Evidence codes: IMP mutant phenotype

Genes annotated directly (1):
- fur4 (plasma membrane uracil transmembrane transporter): enables, IMP (happens during cellular response to nitrogen starvation) PMID:26536126

Further genes annotated to more specific terms (1):
- SPOM_SPAC29B12.14C (purine transporter)
